Organism: Danio rerio
Source: FishEnrichr library GO Biological Process 2018
Set type: genes annotated to a Gene Ontology biological process

Genes (27):
- tcf3a (transcription factor 3a)
- zc4h2 (zinc finger, C4H2 domain containing)
- adcyap1b (adenylate cyclase activating polypeptide 1b)
- brinp3b (BMP/retinoic acid inducible neural specific 3b)
- tenm4 (teneurin transmembrane protein 4)
- mdkb (midkine b)
- camk1b (calcium/calmodulin dependent protein kinase Ib)
- tcf3b (transcription factor 3b)
- brinp1 (BMP/retinoic acid inducible neural specific 1)
- tenm3 (teneurin transmembrane protein 3)
- neurog1 (neurogenin 1)
- twf2 (twinfilin actin binding protein 2)
- brinp2 (BMP/retinoic acid inducible neural specific 2)
- camk1a (calcium/calmodulin dependent protein kinase Ia)
- dlx2a (distal-less homeobox 2a)
- brinp3a
- ascl1a (achaete-scute family bHLH transcription factor 1a)
- dlx1a (distal-less homeobox 1a)
- impact (impact RWD domain protein)
- twf2b (twinfilin actin-binding protein 2b)
- adcyap1a (adenylate cyclase activating polypeptide 1a)
- tcf12 (transcription factor 12)
- scarf1 (scavenger receptor class F, member 1)
- fgf3 (fibroblast growth factor 3)
- prdm1a (PR domain containing 1a, with ZNF domain)
- ascl1b (achaete-scute family bHLH transcription factor 1b)
- twf1b (twinfilin actin-binding protein 1b)

Gene list: positive regulation of neuron differentiation (GO:0045666)
